# NIF3L1

Organism: Homo sapiens
Source: Enrichr library BioPlex 2017
Set type: proteins that physically interact with the named protein or belong to its complex
Resource: http://bioplex.hms.harvard.edu/

Genes (15):
- AVP (arginine vasopressin)
- C1orf94 (chromosome 1 open reading frame 94)
- DDX17 (DEAD-box helicase 17)
- GORASP1 (golgi reassembly stacking protein 1)
- MEOX1 (mesenchyme homeobox 1)
- MIGA2 (mitoguardin 2)
- ODF1 (outer dense fiber of sperm tails 1)
- OXT (oxytocin/neurophysin I prepropeptide)
- PAPLN (papilin, proteoglycan like sulfated glycoprotein)
- PNPLA1 (patatin like domain 1, omega-hydroxyceramide transacylase)
- QNG1 (Q-nucleotide N-glycosylase 1)
- RBM3 (RNA binding motif protein 3)
- RBMX (RNA binding motif protein X-linked)
- SPACA4 (sperm acrosome associated 4)
- SPMIP6 (sperm microtubule inner protein 6)
